Organism: Homo sapiens
Source: Harmonizome dataset HMDB Metabolites of Enzymes
Set type: metabolite
Association: protein-metabolite associations by manual literature curation
Measurement: association by literature curation

Genes (34):
- CETP (cholesteryl ester transfer protein)
- MGLL (monoglyceride lipase)
- LIPF (lipase F, gastric type)
- LIPE (lipase E, hormone sensitive type)
- LPL (lipoprotein lipase)
- DGAT1 (diacylglycerol O-acyltransferase 1)
- PNPLA4 (patatin like domain 4, phospholipase and triacylglycerol lipase)
- SLC27A1 (solute carrier family 27 member 1)
- PLB1 (phospholipase B1)
- CEL (carboxyl ester lipase)
- PNPLA3 (patatin like domain 3, 1-acylglycerol-3-phosphate O-acyltransferase)
- LIPG (lipase G, endothelial type)
- MTTP (microsomal triglyceride transfer protein)
- CPT1B (carnitine palmitoyltransferase 1B)
- LIPA (lipase A, lysosomal acid type)
- APOE (apolipoprotein E)
- APOA5 (apolipoprotein A5)
- CPT2 (carnitine palmitoyltransferase 2)
- CES1 (carboxylesterase 1)
- CPT1A (carnitine palmitoyltransferase 1A)
- MOGAT2 (monoacylglycerol O-acyltransferase 2)
- MOGAT1 (monoacylglycerol O-acyltransferase 1)
- CD36 (CD36 molecule (CD36 blood group))
- DGAT2 (diacylglycerol O-acyltransferase 2)
- P4HB (prolyl 4-hydroxylase subunit beta)
- APOA1 (apolipoprotein A1)
- PNLIPRP1 (pancreatic lipase related protein 1)
- MOGAT3 (monoacylglycerol O-acyltransferase 3)
- APOB (apolipoprotein B)
- LIPC (lipase C, hepatic type)
- APOA4 (apolipoprotein A4)
- APOC3 (apolipoprotein C3)
- PNLIPRP2 (pancreatic lipase related protein 2 (gene/pseudogene))
- PNLIP (pancreatic lipase)

Gene list: TG(18:1(11Z)/20:3n6/22:1(13Z))
Link: http://www.hmdb.ca/metabolites/HMDB49454
